Organism: Homo sapiens
Source: Harmonizome dataset CTD Gene-Disease Associations
Set type: disease
Association: gene-disease associations by manual literature curation
Measurement: association by literature curation

Genes (7):
- BCL2 (BCL2 apoptosis regulator)
- SSX2 (SSX family member 2)
- SSX1 (SSX family member 1)
- SS18 (SS18 subunit of BAF chromatin remodeling complex)
- VIM (vimentin)
- ABCC3 (ATP binding cassette subfamily C member 3)
- RBM17 (RNA binding motif protein 17)

Gene list: Sarcoma, Synovial
Link: http://ctdbase.org/detail.go?type=disease&acc=MESH:D013584
